Compound: Myt1-IN-3
Species: Homo sapiens
Database: Probes & Drugs

Targets (4):
- CYP2C9 (cytochrome P450 family 2 subfamily C member 9): biochemical pActivity 5.34
- CYP2D6 (cytochrome P450 family 2 subfamily D member 6 (gene/pseudogene)): biochemical pActivity 5.09
- CYP3A4 (cytochrome P450 family 3 subfamily A member 4): biochemical pActivity 4.89
- PKMYT1 (protein kinase, membrane associated tyrosine/threonine 1): cellular pActivity 8.19
